# ENDOTHELIAL PRECURSOR GNF

Organism: Homo sapiens
Source: SignatureDB (Staudt laboratory)

Genes (47):
A2M, APOE, APOL4, C1QB, C1QC, C4A, CCL18, CD5L, CHL1, CHRDL1, COL1A2, COL3A1, CP, CRH, CCN2, CXCL12, DYRK1A, ADGRL4, ENPEP, EPAS1, FABP4, FGFR3, FN1, FRZB, FSTL1, GJA1, IGF2, IGFBP5, LCAT, LEPR, LPL, LTBP2, MUC1, NMU, NNMT, OLFML3, PDE2A, PLPP3, PTMS, RAI14, RPS6KL1, SELENOP, SLC10A4, SYNGR1, TF, TNC, VCAM1
